GO term: positive regulation of mismatch repair
Species: Macaca mulatta
Database: Gene Ontology annotations
Description: Any process that activates or increases the frequency, rate or extent of mismatch repair.
Identifier: GO:0032425
Synonyms: up regulation of mismatch repair; up-regulation of mismatch repair; upregulation of mismatch repair
Parent terms: is a regulation of mismatch repair; is a positive regulation of DNA repair
Regulates: positively regulates mismatch repair
Aspect: biological process
Evidence codes: IEA electronic annotation

Genes annotated directly (2):
- HDAC10 (histone deacetylase 10): involved in, IEA
- PRKCG (protein kinase C gamma): involved in, IEA
